Set: Control of Gene Expression by Vitamin D Receptor Homo sapiens h vdrPathway
Species: Homo sapiens
Database: Enrichr library BioCarta 2016
Set type: genes taking part in a curated pathway
Resource: http://cgap.nci.nih.gov/Pathways/BioCarta_Pathways

Genes (27):
- SUPT16H (SPT16 homolog, facilitates chromatin remodeling subunit)
- BAZ1B (bromodomain adjacent to zinc finger domain 1B)
- SNW1 (SNW domain containing 1)
- NCOR1 (nuclear receptor corepressor 1)
- VDR (vitamin D receptor)
- SMARCE1 (SWI/SNF related BAF chromatin remodeling complex subunit E1)
- NCOA2 (nuclear receptor coactivator 2)
- SMARCC1 (SWI/SNF related BAF chromatin remodeling complex subunit C1)
- MED1 (mediator complex subunit 1)
- EP300 (EP300 lysine acetyltransferase)
- TSC2 (TSC complex subunit 2)
- TOP2B (DNA topoisomerase II beta)
- SMARCA4 (SWI/SNF related BAF chromatin remodeling complex subunit ATPase 4)
- SMARCC2 (SWI/SNF related BAF chromatin remodeling complex subunit C2)
- CREBBP (CREB binding lysine acetyltransferase)
- NCOA1 (nuclear receptor coactivator 1)
- ARID1A (AT-rich interaction domain 1A)
- RXRA (retinoid X receptor alpha)
- HDAC1 (histone deacetylase 1)
- CARM1 (coactivator associated arginine methyltransferase 1)
- PRMT1 (protein arginine methyltransferase 1)
- COPS2 (COP9 signalosome subunit 2)
- ACTL6A (actin like 6A)
- NCOA3 (nuclear receptor coactivator 3)
- KAT2B (lysine acetyltransferase 2B)
- SMARCD1 (SWI/SNF related BAF chromatin remodeling complex subunit D1)
- CHAF1A (chromatin assembly factor 1 subunit A)
